Gene set: Metastatic Non-Small Cell Lung Cancer
Species: Homo sapiens
Database: Harmonizome dataset DisGeNET Gene-Disease Associations
Link: https://www.disgenet.org/browser/0/1/0/C0278987
Set type: disease
Association: gene-disease associations curated from genetic association studies
Measurement: genetic association by data aggregation from genome-wide association and other genetic association studies

Genes (95):
ABCC2, ACKR3, ALK, ATM, BRAF, BRCA1, CCND2, CCT2, CD274, CDH1, CDK2, CDKN2A, CEACAM5, CHEK1, CHFR, CHRNA3, CLPTM1L, COL11A1, CREB1, CRISP2, CRP, CTAG1A, CTAG1B, CTLA4, CXCL12,
CXCR4, CYP2C19, DKK1, EGF, EGFR, EML4, EPCAM, ERBB2, ERCC1, ESR1, FOXM1, HOXD10, IGF1, ITGAV, JUN, KDR, KISS1, KISS1R, KLK11, KRAS, MAP2K1, MAPK11, MARCHF11, MET, MMP9,
MT1E, MTDH, MTHFR, NANS, NTRK1, PARP1, PAX8, PDCD1, PDGFRB, PIK3CA, PKM, PLK1, PRDM14, PRL, PRR13, PRSS55, PTEN, RET, ROS1, S100A14, S100A7A, S100B, SELE, SETD2, SLC5A5,
SMUG1, SNAI2, SPP1, SPZ1, SREBF2, STK11, TERT, TGFBI, THBS1, TNF, TNFAIP6, TNFSF14, TP53, TSPAN31, TWIST1, TYMS, UCN2, VEGFA, ZEB1, ZFR
